Organism: Gallus gallus
Source: miRDB v6.0
Method: targets predicted by MirTarget, scored from 50 to 100; a score above 80 is most likely real

Predicted targets, score 80 to 90 (33):
- RAB21 (RAB21, member RAS oncogene family)
- GUCA1A (guanylate cyclase activator 1A)
- B3GALNT1 (beta-1,3-N-acetylgalactosaminyltransferase 1)
- PARD3 (par-3 family cell polarity regulator)
- ARHGEF9 (Cdc42 guanine nucleotide exchange factor 9)
- ATP5MK (ATP synthase membrane subunit k)
- CAPZA1 (capping actin protein of muscle Z-line alpha subunit 1)
- SIM1 (SIM bHLH transcription factor 1)
- CNDP2 (CNDP dipeptidase 2 (metallopeptidase M20 family))
- PGBD5 (piggyBac transposable element derived 5)
- RPRD1B (regulation of nuclear pre-mRNA domain containing 1B)
- KNTC1 (kinetochore associated 1)
- C5orf22 (C5orf22)
- NAMPTP1 (nicotinamide phosphoribosyltransferase pseudogene 1)
- TMEM52B (transmembrane protein 52B)
- LOC419333 (formin-like protein 16-like)
- DPEP2 (dipeptidase 2)
- WASHC5 (WASH complex subunit 5)
- ZNF652 (zinc finger protein 652)
- RBPJ (recombination signal binding protein for immunoglobulin kappa J region)
- TMPO (thymopoietin)
- TNFRSF13B (TNF receptor superfamily member 13B)
- TSLIG3B (tRNA splicing ligase complex subunit 3B)
- PPP2R3A (protein phosphatase 2 regulatory subunit B''alpha)
- FGF13 (fibroblast growth factor 13)
- SERPIND1 (serpin family D member 1)
- SYBU (syntabulin)
- HOXD3 (homeobox D3)
- COX17 (COX17, cytochrome c oxidase copper chaperone)
- UBE2E3 (ubiquitin conjugating enzyme E2 E3)
- PCSK5 (proprotein convertase subtilisin/kexin type 5)
- PLA2G4B (phospholipase A2 group IVB)
- NCKAP1 (NCK associated protein 1)

Predicted targets, score 90 to 100 (12):
- SMAP1 (small ArfGAP 1)
- TMEFF1 (transmembrane protein with EGF-like and two follistatin-like domains 1)
- GLS2 (glutaminase 2)
- C15orf62 (C15orf62 homolog)
- KLHL20 (kelch like family member 20)
- NREP (neuronal regeneration related protein)
- RSU1 (Ras suppressor protein 1)
- TSTD1 (thiosulfate sulfurtransferase like domain containing 1)
- SYT1 (synaptotagmin 1)
- SLIT3 (slit guidance ligand 3)
- SATB1 (SATB homeobox 1)
- DTYMK (deoxythymidylate kinase)

Transcript models since retired from RefSeq, score 80 or more (16):
- XM_004940785
- XM_015278363
- XM_015278687
- XM_015278728
- XM_015278743
- XM_015278775
- XM_015278844
- XM_015278895
- XM_015280621
- XM_015289586
- XM_015289589
- XM_015289592
- XM_015291775
- XM_015293582
- XM_015293586
- XM_015294250

microRNA: gga-miR-6669-5p
